Organism: Homo sapiens
Source: Alliance of Genome Resources disease annotations
Evidence codes: IAGP association of genotype and phenotype

Associated genes (1):
- PRDM8 (PR/SET domain 8): implicated, IAGP

Disease: progressive myoclonus epilepsy 10
A progressive myoclonus epilepsy characterized by onset of progressive myoclonus, ataxia, spasticity, dysarthria, and cognitive decline in the first decade of life that has material basis in homozygous or compoud heterozygous mutation in the PRDM8 gene on chromosome 4q21.21.
Identifier: DOID:0111445
Synonyms: early-onset Lafora body disease; EPM10; progressive myoclonic epilepsy 10
Parent terms: is a autosomal recessive disease; is a progressive myoclonus epilepsy
